GO term: tRNA aminoacylation for protein translation
Species: Xenopus laevis
Database: Gene Ontology annotations
Description: The synthesis of aminoacyl tRNA by the formation of an ester bond between the 3'-hydroxyl group of the most 3' adenosine of the tRNA and the alpha carboxylic acid group of an amino acid, to be used in ribosome-mediated polypeptide synthesis.
Identifier: GO:0006418
Parent terms: is a tRNA aminoacylation; part of translation
Child terms with annotated genes: alanyl-tRNA aminoacylation (2); arginyl-tRNA aminoacylation (3); asparaginyl-tRNA aminoacylation (3); aspartyl-tRNA aminoacylation (2); cysteinyl-tRNA aminoacylation (2); glutamyl-tRNA aminoacylation (4); glutaminyl-tRNA aminoacylation (1); glycyl-tRNA aminoacylation (2); histidyl-tRNA aminoacylation (2); isoleucyl-tRNA aminoacylation (3); leucyl-tRNA aminoacylation (2); lysyl-tRNA aminoacylation (2); methionyl-tRNA aminoacylation (3); phenylalanyl-tRNA aminoacylation (5); prolyl-tRNA aminoacylation (3); seryl-tRNA aminoacylation (3); threonyl-tRNA aminoacylation (1); tryptophanyl-tRNA aminoacylation (4); tyrosyl-tRNA aminoacylation (2); valyl-tRNA aminoacylation (2)
Aspect: biological process
Evidence codes: IEA electronic annotation

Genes annotated directly: acts upstream of or within, IEA (42):
sars2.L yars1.S mars2.L wars1.L nars1.S ears2.S dars1.L iars1.S rars1.S dars2.L tars1.L nars1.L vars2.L iars1.L cars2.L cars1.S gars1.L wars2.L lars1.L eprs1.L mars1.L kars1.S mars1.S wars1.S pars2.L
dalrd3.L iars2.L yars1.L sars1.S eprs1.S sars1.L ears2.L kars1.L lars2.L hars2.L nars2.S gars1.S vars1.S rars2.S wars2.S dars1.S qars1.L

Further genes annotated to more specific terms (8):
aars2.L aarsd1.L fars2.L farsa.L farsa.S farsb.L hars1.L lrrc47.L
